# Ankmy2

Organism: Mus musculus
Source: miEAA, NPInter mature

microRNAs (9):
- mmu-miR-103-3p
- mmu-miR-107-3p
- mmu-miR-181a-5p
- mmu-miR-181b-5p
- mmu-miR-181c-5p
- mmu-miR-181d-5p
- mmu-miR-382-3p
- mmu-miR-544-3p
- mmu-miR-717
